Organism: Homo sapiens
Source: Enrichr library DisGeNET
Set type: genes associated with a disease
Resource: https://www.disgenet.org

Genes (9):
CLCN7 COL4A1 GSTK1 HPGDS POMC SLCO6A1 TCIRG1 TNFSF11 TUBB6

Gene set: Facial paralysis
